Gene set: GOBP_CHEMICAL_HOMEOSTASIS
Species: Mus musculus
Database: MSigDB 2026.2.Mm, GO biological process
Description: chemical homeostasis
Exact source: GO:0048878

Members (1123):
1600014C10Rik Aacs Abca1 Abca12 Abca2 Abca3 Abca5 Abcb11 Abcb4 Abcb6 Abcb7 Abcc1 Abcc2 Abcc6 Abcc8 Abcd1 Abcg1 Abcg4 Abcg5 Abcg8 Abhd4 Abhd5 Abhd8 Acaca Acacb
Aco1 Acox1 Acvr2b Adck1 Adcy10 Adcy5 Adcy6 Adcy8 Adgrf5 Adipoq Adipor1 Adipor2 Adissp Adnp Adora1 Adra1b Adra2a Adrb1 Afg3l2 Ager Agt Agtr1a Agtr2 Akap11 Akr1b1
Akt1 Alas2 Aldoa Alms1 Alox5 Alpl Ampd2 Ang2 Angptl3 Angptl4 Angptl8 Ank Ank1 Ank2 Ank3 Ankrd26 Ankrd9 Anxa6 Anxa7 Ap3b1 Ap3b2 Apc Aplp2 Apoa1 Apoa2
Apoa4 Apoa5 Apob Apoc1 Apoc2 Apoc3 Apoc4 Apoe App Appl2 Aqp1 Aqp11 Aqp12 Aqp2 Aqp3 Aqp4 Aqp6 Aqp7 Arf1 Arrb1 Asgr2 Asl Asph Aspscr1 Atf2
Atf4 Atg7 Atox1 Atp12a Atp13a1 Atp13a2 Atp13a3 Atp13a4 Atp13a5 Atp1a1 Atp1a2 Atp1a3 Atp1a4 Atp1b1 Atp1b2 Atp1b3 Atp2a1 Atp2a2 Atp2a3 Atp2b1 Atp2b2 Atp2b3 Atp2b4 Atp2c1 Atp2c2
Atp4a Atp4b Atp5f1b Atp6ap1 Atp6ap1l Atp6ap2 Atp6v0a1 Atp6v0a2 Atp6v0a4 Atp6v0c Atp6v0d1 Atp6v0d2 Atp6v1a Atp6v1b1 Atp6v1b2 Atp6v1d Atp6v1g1 Atp6v1h Atp7a Atp7b Avp Avpr1a Avpr1b Avpr2 B2m
Bace2 Bad Baiap3 Bak1 Bax Bcl2 Bdh2 Becn2 Bglap Bglap2 Bhlha15 Birc5 Bloc1s6 Blvra Bmp2 Bmp6 Bmpr1a Bnip3 Bok Bola2 Bpifa1 Bpifa5 Brsk2 Bsnd Btbd9
C1qtnf12 C1qtnf3 C2cd2l Cacna1a Cacna1b Cacna1c Cacna1d Cacna1e Cacna1f Cacna2d1 Cacnb2 Cacnb4 Cacng4 Calb1 Calb2 Calca Calcb Calhm5 Camk2d Camk2n1 Camp Car12 Car14 Car2 Car4
Car7 Cartpt Casq2 Casr Cav1 Cav2 Cav3 Ccdc115 Ccdc127 Ccdc186 Ccdc22 Ccdc3 Ccdc47 Cckbr Ccl2 Ccl3 Ccl5 Ccl8 Ccn4 Ccr1 Ccr1l1 Ccr2 Cd24a Cd40 Cdh23
Cdh5 Cdk16 Cdk5 Cdkn2a Cebpa Cert1 Ces1a Ces1e Ces1f Cftr Cga Cherp Chga Chp1 Chp2 Chrna7 Ciao3 Cib2 Cib3 Cisd1 Ckb Clcc1 Clcnkb Cldn17 Clic4
Cln3 Cln5 Cln6 Cln8 Clstn1 Cmklr2 Cnga1 Cngb1 Cnnm1 Cnnm2 Cnnm3 Cnnm4 Cnr1 Coa5 Col1a1 Commd1 Commd3 Commd9 Comt Corin Cox10 Cox11 Cox19 Cp Cpe
Cps1 Creg1 Crh Crhr2 Crtc2 Cry1 Cry2 Csmd1 Csrp3 Cst5 Ctns Ctrc Ctsh Cul5 Cyb561 Cyb561a3 Cyb561d2 Cyb5r4 Cyba Cybrd1 Cyp11b2 Cyp27b1 Cyp39a1 Cyp7a1 Cyp7b1
Dbh Dbndd2 Dctn1 Ddx3x Dgat1 Dgat2 Dhps Dhrs7c Disc1 Dmpk Dmtn Dmxl2 Drd2 Drd3 Drd4 Dusp29 Dynll1 Edn1 Edn2 Edn3 Ednra Ednrb Efhc1 Efna5 Egln1
Ehd1 Eif2ak1 Endog Enpp1 Enpp3 Enpp7 Eny2 Epas1 Epb42 Epha5 Ephx2 Erbb4 Erc1 Erc2 Erfe Ern1 Ero1b Errfi1 Etnppl Ext1 Ext2 F2 Fabp1 Fabp3 Fabp4
Fabp5 Fam20a Fam3a Fasl Fate1 Fbn1 Fbn2 Fbxl5 Fcor Fech Ffar1 Ffar2 Ffar3 Fgf23 Fgf7 Fgfr1 Fgfr3 Fgfr4 Fitm1 Fitm2 Fkbp1b Fmr1 Fosl2 Foxa1 Foxa2
Foxa3 Foxk1 Foxk2 Foxo1 Foxo3 Frrs1 Fshb Fshr Ftdc1 Ftdc2 Fth1 Fthl17a Fthl17b Fthl17c Fthl17e Fthl17f Ftl1 Ftmt Fto Fundc2 Furin Fxn Fxyd1 Fzd9 G6pc1
G6pc2 Gas6 Gata4 Gcg Gcgr Gck Gckr Gclc Gclm Gcm2 Gdf2 Ghrhr Ghrl Gip Gk Glrx3 Glrx5 Gls Glul Gnas Got1 Gpam Gper1 Gpi1 Gpihbp1
Gpld1 Gpr12 Gpr142 Gpr180 Gpr21 Gpr27 Gpr3 Gpr39 Gpr68 Gpr89 Gprc5b Gprc6a Gpx1 Gramd1b Grid2ip Grik2 Grin1 Grin2a Grin2b Grina Grk2 Grm2 Grn Guca2b Hamp
Hamp2 Has2 Hc Hcfc1 Hcrtr1 Hcrtr2 Hdac9 Hectd4 Heph Hephl1 Herpud1 Hexb Hfe Hif1a Hif3a Hjv Hk1 Hk2 Hk3 Hkdc1 Hmga1 Hmgcr Hmgn3 Hmox1 Hmox2
Hnf1a Hnf4a Hpn Hps1 Hps6 Hpx Hrc Hsdl2 Htr1b Htr2a Htr2b Htr2c Htt Hvcn1 Hyal2 Icam1 Idua Ier3ip1 Ifng Igf1 Igf1r Igfbp5 Il18 Il1a Il6
Immt Inpp4b Inpp5k Ins1 Ins2 Insig1 Insr Ireb2 Irs2 Iscu Itgb6 Itpr1 Itpr3 Jagn1 Josd2 Jph2 Kat5 Kcna1 Kcna5 Kcnb1 Kcne3 Kcnh1 Kcnh2 Kcnj10 Kcnj11
Kcnj13 Kcnj16 Kcnk16 Kcnma1 Kcnq1 Kctd17 Kctd7 Kdr Kel Kif5b Kl Klf15 Klf7 Klhl3 Lacc1 Lamp1 Lamp2 Lamp3 Lamtor1 Lcat Lcn2 Lcn6 Ldah Ldlr Ldlrap1
Lep Lepr Letm1 Letmd1 Lima1 Lin28a Lipa Lipc Lipg Lncbate1 Lpcat1 Lpl Lrp1 Lrp1b Lrp5 Lrrc8a Lrrc8d Lyst Maip1 Malrd1 Map2k1 Map4k4 Mapk1 Mapk3 Marcksl1
Mbd5 Mbl1 Mbl2 Mc3r Mcoln1 Mcu Mcub Mcur1 Mecr Med13 Met Mfn2 Mia2 Micu1 Micu2 Micu3 Minar2 Minpp1 Mir122 Mir130a Mir17 Mir192 Mir200a Mir27a Mir320
Mir33 Mir337 Mir369 Mir379 Mir410 Mir532 Mllt6 Mlxipl Mon1a Mpc2 Mrgpre Mt1 Mt2 Mt3 Mt4 Mtch2 Mtln Mtnr1b Mtss1 Mttp Mup1 Mup11 Mup2 Mup3 Mup4
Mup5 Mustn1 Myc Myh7b Myh9 Mylip Myo5a Myt1 Nadk Naglu Nags Napsa Ncf1 Ncoa4 Ncoa5 Ncoa6 Ncor1 Ncor2 Ncs1 Ndfip1 Ndufaf2 Negr1 Neo1 Neurod1 Nfat5
Nfe2l1 Ngfr Nherf1 Nkiras1 Nkiras2 Nmu Nmur1 Nnt Nol3 Npc1 Npc1l1 Npc2 Nppa Nppc Nptn Nptx1 Npy Npy1r Nr1d1 Nr1d2 Nr1h2 Nr1h3 Nr1h4 Nr1h5 Nr3c2
Nr5a2 Nrxn1 Nsf Nt5e Ntrk2 Nubp1 Nucb2 Nucks1 Nus1 Oas1a Oas1c Oas1d Oas1e Oas1f Oas1h Obp2a Oca2 Ogt Oprk1 Or10j5 Or4m1 Ormdl1 Ormdl2 Ormdl3 Osbp
Osbpl10 Osbpl11 Osbpl1a Osbpl2 Osbpl8 Osbpl9 Otc Oxct1 P2rx1 P2rx2 P2ry1 P2ry2 P2ry4 Pacs2 Paox Park7 Pax2 Pax6 Pck1 Pck2 Pcsk5 Pcsk9 Pde1c Pde3b Pde4c
Pde8b Pdk2 Pdk4 Pdx1 Pdzd8 Pex2 Pfkm Phkb Picalm Pih1d1 Pik3ca Pik3cb Pik3cg Pik3r1 Pik3r2 Pim3 Piwil4 Pkd2 Pkhd1 Pkp2 Pla2g10 Pla2g12b Pla2g4a Pla2g6 Pln
Plpp6 Plscr3 Pml Pnlip Pnliprp1 Pnliprp2 Pnpla1 Pnpla2 Pnpla3 Pnpla5 Pnpla8 Pold1 Pomc Pou3f3 Ppard Pparg Ppp1r3g Ppp3ca Ppp3cb Ppt1 Prcp Prkaa1 Prkaa2 Prkaca Prkca
Prkcb Prkce Prkn Prnd Prnp Psen1 Psen2 Ptch1 Ptger2 Pth Pth1r Pthlh Ptk2 Ptpmt1 Ptpn11 Ptpn2 Ptprj Ptprn Ptprn2 Pygl Pygm Rab11b Rab11fip2 Rab11fip5 Rab18
Rab20 Rab30 Rab34 Rab38 Rab39 Rab7 Rac1 Rack1 Raf1 Raly Rap1gds1 Rbm4 Rbp1 Rbp4 Rcn3 Rfx6 Rgn Rhag Rhbg Rhcg Rhd Rilp Rimbp2 Rmdn3 Rmi1
Rnasek Rogdi Rora Rph3al Rps6 Rptor Rraga Rtn4 Ryr1 Ryr2 Ryr3 S100b Sar1b Scara5 Scarb1 Scd1 Scn7a Scnn1a Scnn1b Scnn1g Sco1 Sco2 Sct Sctr Sec24a
Selenok Selenon Selenot Serpinf1 Sesn2 Sesn3 Sfrp4 Sftpd Sgcb Sgcd Sgk1 Sh2b2 Sidt2 Sin3a Sirt1 Sirt6 Slamf8 Slc10a7 Slc11a1 Slc11a2 Slc12a1 Slc12a2 Slc12a4 Slc12a5 Slc12a6
Slc12a7 Slc16a1 Slc17a6 Slc17a7 Slc17a8 Slc1a1 Slc1a3 Slc24a1 Slc24a2 Slc24a3 Slc24a4 Slc24a5 Slc25a12 Slc25a23 Slc25a27 Slc25a46 Slc26a3 Slc26a4 Slc26a6 Slc26a9 Slc29a1 Slc2a2 Slc2a4 Slc30a1 Slc30a10
Slc30a2 Slc30a5 Slc30a7 Slc30a8 Slc30a9 Slc31a1 Slc31a2 Slc34a1 Slc34a2 Slc34a3 Slc35g1 Slc37a4 Slc38a3 Slc39a10 Slc39a12 Slc39a13 Slc39a14 Slc39a4 Slc39a5 Slc39a6 Slc39a7 Slc39a8 Slc39a9 Slc40a1 Slc41a1
Slc45a2 Slc4a1 Slc4a10 Slc4a11 Slc4a2 Slc4a3 Slc4a4 Slc4a5 Slc4a7 Slc4a8 Slc4a9 Slc66a1 Slc6a12 Slc7a11 Slc8a1 Slc8a2 Slc8a3 Slc8b1 Slc9a1 Slc9a2 Slc9a3 Slc9a4 Slc9a5 Slc9a6 Slc9a7
Slc9a8 Slc9a9 Slc9b1 Slc9b2 Slc9c1 Slco1a6 Slco2b1 Smad1 Smad3 Smad4 Smad5 Smad9 Smarca4 Smarcb1 Smdt1 Snapin Snx10 Soat1 Soat2 Sod1 Sod2 Sox4 Spop Spp1 Sppl2c
Spx Srebf2 Srf Sri Sstr5 Star Stat3 Stc1 Stc2 Steap2 Steap3 Steap4 Stim1 Stim2 Stk11 Stk39 Stoml2 Stx4a Stxbp3 Stxbp4 Stxbp5l Sucnr1 Surf4 Sv2a Sv2b
Sybu Synpo Sypl2 Syt13 Syt4 Tbc1d1 Tbxas1 Tcam1 Tcf7l2 Tcirg1 Tent4b Tesc Tex101 Tfr2 Tfrc Tgfb1 Tgm2 Tgs1 Thada Tiam1 Tlcd1 Tlcd2 Tlcd3a Tlcd3b Tlcd4
Tm6sf2 Tm9sf4 Tmbim6 Tmc6 Tmc8 Tmco1 Tmem106b Tmem163 Tmem165 Tmem174 Tmem175 Tmem178 Tmem199 Tmem203 Tmem44 Tmem63a Tmem63b Tmem64 Tmem87a Tmem9 Tmem94 Tmem97 Tmprss3 Tmprss6 Tmtc2
Tmtc4 Tnfsf11 Tnni3 Tpcn2 Tpp2 Tra2b Trdn Trem2 Trf Trim24 Trmt10a Trp53 Trpa1 Trpc1 Trpc2 Trpc3 Trpc4 Trpc5 Trpc6 Trpc7 Trpm4 Trpm5 Trpm7 Trpm8 Trpv1
Trpv4 Trpv5 Trpv6 Tsc22d4 Tsku Tspo Tspoap1 Ttc39b Ttc7 Ttpa Tunar Ube3a Ucp2 Umod Unc13b Unc80 Unc93a Upk3a Usf1 Usf2 Vapa Vapb Vcam1 Vdr Vegfa
Vgf Vma21 Vps54 Vsnl1 Washc5 Wdr72 Wdtc1 Wfs1 Wnk1 Wnk2 Wnk3 Wnk4 Wnt5a Wnt7b Xbp1 Xk Xpr1 Ywhae Zbed6 Zbtb20 Zng1 Znhit1 Znrf2
